Gene set: PMC9883165-41375_2022_1744_MOESM3_ESM.xlsx-RNA-Seq_of_CEBPA_specific_genes-RNA-Seq_analysis_of_genes_associated_with_a_DHS_that_has_a_CEBPAx2_specific_Hi-C_interaction_CEBPA
Species: Homo sapiens
Database: Harmonizome dataset Rummagene Transcription Factor Associations 2026
Study: PMC9883165
Set type: transcription factor
Association: gene-transcription factor associations from automated text-mining of biomedical literature
Measurement: association by text-mining

Genes (1569):
A4GALT, AADAT, ABCA1, ABCE1, ABHD13, ABI3BP, ABTB2, ABTB3, ACAP2, ACP5, ACTR3C, ADAM17, ADAM19, ADAMTS10, ADAMTS14, ADAMTS15, ADARB1, ADGRL4, ADORA2A, ADPGK, ADRA2A, ADRB1, AEBP2, AFF2, AGA,
AGFG2, AGO1, AGO4, AGPAT3, AHCYL2, AHDC1, AKAP1, AKAP13, AKAP17A, AKAP7, AKAP8, AKNA, AKNAD1, AKT3, ALAD, ALCAM, ALDH1B1, ALG1L2, ALG6, ALG9, AMD1, AMFR, AMN1, ANGPT2, ANKEF1,
ANKH, ANKLE2, ANKRD12, ANKRD31, ANKRD42, ANKRD50, ANP32B, AOAH, AP1S2, AP1S3, AP3M2, APBA2, APBB1IP, APMAP, ARFGEF2, ARFIP1, ARG2, ARHGAP10, ARHGAP15, ARHGAP17, ARHGAP21, ARHGAP24, ARHGEF6, ARHGEF7, ARL11,
ARL4C, ARL5A, ARL5B, ARL6, ARMC5, ARMC8, ARNT, ARPP21, ASCC3, ASCL4, ASL, ASMTL, ASNSD1, ASPH, ASTE1, ASXL2, ATG10, ATL2, ATOX1, ATP10A, ATP2B4, ATPAF1, ATXN1, ATXN7L3B, AUH,
AUTS2, AVPR1A, AXIN1, B3GNT2, B3GNT5, BAK1, BATF, BAZ2B, BBS2, BCL11A, BCL2, BCL2L11, BCL6, BCL7A, BCOR, BCORL1, BEND5, BIN2, BIRC3, BLOC1S4, BLTP3A, BLVRB, BMI1, BMP2K, BORA,
BRD10, BRD7, BRD9, BRIP1, BTBD19, BTD, BTLA, BTN3A2, C12orf43, C12orf76, C1GALT1C1, C21orf91, C2orf76, CA8, CACUL1, CALM1, CAMKMT, CAMSAP2, CAPG, CAPN7, CAPZA2, CAPZB, CASP10, CAT, CATSPERB,
CBFA2T3, CBFB, CBLB, CBR4, CCDC134, CCDC43, CCDC71L, CCDC9, CCL23, CCL5, CCNA1, CCNB1, CCND2, CCND3, CCNG1, CCNL1, CD101, CD180, CD2, CD22, CD2AP, CD44, CD83, CD96, CD99,
CDC42SE2, CDCA7, CDCA7L, CDH26, CDK5R1, CDKAL1, CDR2, CDYL, CDYL2, CEACAM1, CEBPA, CEBPD, CELF2, CELSR3, CENPW, CEP192, CEP350, CEP41, CEP63, CEP78, CEP95, CERS6, CETN3, CHD1, CHD5,
CHMP1B, CHRAC1, CHRNA5, CHRNA6, CHST12, CHST2, CHSY1, CHSY3, CLCC1, CLIC4, CLK4, CLN8, CLPTM1L, CMAS, CMTM7, CMYA5, CNDP2, CNOT10, COA5, COL24A1, COL9A2, COX14, COX7C, CPED1, CPNE3,
CPPED1, CPSF2, CPVL, CREB1, CRLF2, CRTC1, CS, CSF1, CSF2RA, CST7, CTDSP2, CTDSPL2, CTH, CTIF, CTNNBIP1, CTNND1, CTSB, CTSD, CTSK, CTSS, CUX1, CWC22, CXCR4, CYBB, CYFIP2,
CYP2R1, CYSLTR2, CYSTM1, CYTH4, DAD1, DAPK2, DCHS1, DCUN1D1, DDO, DDX10, DDX20, DDX3X, DDX43, DENND1B, DENND2D, DENND3, DENND5B, DEPDC1B, DGCR6, DHCR24, DHFR, DHRS3, DHTKD1, DHX15, DHX29,
DHX57, DIS3L, DLC1, DLG2, DNAH8, DNAJA1, DNAJC12, DNAJC18, DNAJC3, DNPEP, DOCK4, DOCK5, DPAGT1, DPY30, DPYSL2, DSTN, DTNB, DTNBP1, DUSP10, DUSP16, DUSP4, DYM, DYNC1LI2, DYRK1A, DYRK2,
E2F3, EBF1, ECE1, ECHDC3, EED, EEIG1, EEIG2, EFEMP2, EFHC2, EFR3A, EGFL7, EGLN2, EHMT1, EIF3H, EIF3M, ELAC1, ELF4, ELL, ELOVL5, EMC3, EMC8, EMILIN2, EML4, ENAH, ENTPD7,
EPHX1, EPS15, EPS15L1, EPX, ERCC5, ERCC8, EREG, ERMAP, ETV6, EXTL3, EYA1, EYA3, EZH2, FAF1, FAH, FAIM, FAM107B, FAM110B, FAM50B, FAM53B, FAM78A, FANCL, FAR2, FAXDC2, FBLN5,
FBN1, FBRSL1, FBXL13, FBXL17, FBXO11, FBXO30, FBXO38, FBXO48, FCHSD2, FGD4, FGFRL1, FGGY, FILIP1L, FNBP1, FOS, FOSL2, FOXK1, FOXN2, FOXO3, FOXP2, FPR3, FRRS1, FUT4, FXN, FZD2,
FZD3, FZD5, G3BP1, G3BP2, GABPB2, GADD45A, GALNS, GALNT14, GALNT3, GARIN4, GAS2L3, GATAD2B, GATB, GATM, GBE1, GBF1, GBP5, GCLM, GCSAML, GDAP1, GDI2, GDPD5, GGT5, GLIS3, GLO1,
GLT1D1, GMCL1, GNA12, GNAI2, GNAQ, GNB5, GNG2, GNG7, GNLY, GNS, GOLGA3, GOLGA4, GOLGA8A, GOLGA8B, GOLPH3, GPCPD1, GPD1L, GPD2, GPR137B, GPR157, GPR160, GPR161, GPR173, GPR174, GPR84,
GPR85, GRAMD4, GRK5, GSE1, GSK3B, GSPT1, GSTM4, GTPBP8, GYPC, HCK, HCLS1, HDAC8, HDHD3, HEATR1, HECTD1, HENMT1, HERPUD2, HEXA, HGF, HIC2, HIF1A, HILPDA, HIP1, HK3, HMGB2,
HMGN3, HMGN5, HMMR, HMOX1, HMOX2, HOMER1, HOXA10, HPS6, HS3ST3B1, HS6ST1, HSD3B7, HSF2, HSH2D, HSPA13, HSPA8, HSPBP1, HSPD1, HTATSF1, HTRA3, HTT, HUWE1, IBTK, ICA1, ID2, IDE,
IER3IP1, IER5, IFNAR2, IFT43, IFT54, IGLL1, IL10RA, IL13RA1, IL15, IL15RA, IL1RAP, IL2RA, IL7R, IL9R, ILDR2, ILK, INHBA, INPP4A, INPP5A, INPP5D, INTS2, IPCEF1, IPO7, IQCB1, IQGAP2,
IREB2, IRF2, IRF4, IRF5, IRF8, IRX1, ITCH, ITPKA, ITSN1, ITSN2, JADE1, JADE2, JRK, KAT2B, KBTBD11, KCMF1, KCNE1, KCNH8, KCNJ12, KCNMA1, KCTD1, KCTD12, KDM1B, KDM4A, KDM4C,
KDM8, KHDRBS3, KIAA0319L, KIAA1328, KIAA1614, KIF13B, KIF16B, KIF26A, KIF26B, KIF27, KIT, KIZ, KLF11, KLF13, KLF2, KLF7, KLHDC4, KLHL36, KPNA3, KRABD3, KRR1, KRTCAP2, LACC1, LAMC1, LAMP5,
LAP3, LAPTM5, LBH, LCP2, LDHD, LDOC1, LENG8, LETMD1, LGSN, LLGL2, LONRF1, LOXHD1, LPAR1, LPGAT1, LPIN3, LPL, LRIG1, LRP12, LRP1B, LRP6, LRPAP1, LRRC25, LRRC42, LRRC43, LRRC63,
LRRC75A, LRRN1, LTBP1, LY9, LYN, LYRM2, LYRM4, LYRM9, LYSMD3, LYSMD4, LZTS2, MAEL, MAF, MAFB, MAN2A2, MANBAL, MAP10, MAP3K1, MAP3K14, MAP3K7CL, MAPK3, MAPK8IP3, MARCKS, MARK2, MARS2,
MATCAP2, MATK, MBLAC2, MBOAT1, MBP, MCM5, MDH1, MDM4, MDN1, MED21, MED7, MED9, MEF2A, MEF2D, MEGF10, MEIS1, MEST, METAP1D, METAP2, METRNL, MFSD6, MGAT4A, MGAT5, MGLL, MGST1,
MICAL2, MICU1, MIEF1, MIER1, MIMS2, MKLN1, MLXIP, MMAA, MMD, MMP15, MN1, MR1, MROH7, MRPL22, MRPL35, MRPL41, MRPS33, MRPS9, MSH6, MSI2, MSMO1, MSRB3, MTCP1, MTERF1, MTHFSD,
MTMR10, MTMR3, MYCBP2, MYH15, MYL12A, MYLK, MYO18B, MYO5A, MYSM1, MZT1, N4BP2L2, NAB1, NABP1, NAMPT, NANOS3, NAP1L1, NAPB, NAPG, NAT10, NBAS, NBEA, NBPF20, NBPF9, NCAM1, NCF1,
NCF2, NCKAP5L, NCOA1, NCOA3, NCOR2, NDUFAF2, NDUFB1, NDUFS1, NDUFS6, NECAP1, NEDD9, NEK6, NEK9, NEO1, NFATC3, NFKB1, NFKBIA, NFKBIL1, NGRN, NHLRC1, NIN, NIPAL2, NME6, NME7, NOAZFP,
NOD1, NOTCH2, NPL, NPM1, NPM2, NPR3, NR5A2, NRBF2, NRCAM, NRP1, NRXN2, NSMAF, NSUN5, NT5DC2, NT5DC3, NTAN1, NTN1, NTPCR, NUCB2, NUDT16, NUFIP2, NUP107, NUP210, NUTM2A, NXT1,
NXT2, OCIAD2, OGFRL1, OLFML3, OPN3, OR2AG2, OR2T8, ORC4, OSBPL3, OSBPL5, OSTN, OTUD1, OTULIN, OXER1, OXR1, OXTR, P2RY1, P2RY8, PABPC1, PACS2, PADI2, PALD1, PAPSS1, PAQR5, PAQR8,
PARD3, PARL, PARP12, PARP4, PAX5, PAX8, PCBD1, PCDH10, PCED1B, PCIF1, PCM1, PCMT1, PCMTD1, PCNA, PCSK5, PDCD2, PDCD6IP, PDE12, PDE3B, PDE4DIP, PDE7A, PDE7B, PDGFC, PDGFD, PDK1,
PDLIM1, PDLIM5, PECAM1, PEX3, PEX39, PEX7, PFDN4, PFKP, PGM2L1, PGM3, PGRMC1, PHB1, PHF2, PHF20, PHF20L1, PHF8, PHKA2, PHLDA1, PHLDB1, PHLPP1, PHYKPL, PICALM, PIGC, PIK3CD, PIK3R5,
PIK3R6, PIM1, PIM3, PIP4K2A, PITPNM2, PLA2R1, PLAC8, PLCL1, PLCL2, PLEKHB1, PLEKHG1, PLEKHM3, PLIN3, PLP2, PLRG1, PLS1, PLSCR1, PLSCR4, PLXDC2, PLXNC1, PLXND1, PMFBP1, PNRC2, POC1B, POFUT2,
POLD4, POLE, POLG, POLL, POLR1A, POLR2M, POLR3A, POMC, POMGNT2, POMP, POPDC2, PPA2, PPCDC, PPIF, PPM1B, PPP1R12A, PPP1R16B, PPP1R21, PPP1R3F, PPP2R2A, PPP2R2D, PPP3CA, PPP4R2, PPTC7, PRAM1,
PRCP, PRDM1, PRDM15, PREX1, PRKAA1, PRKACB, PRKCA, PRKCE, PRKCQ, PRKD3, PRKDC, PRNP, PRODH, PROM1, PRPF40A, PRR5L, PRR7, PRRC1, PRUNE2, PSMA3, PSMB1, PSMC1, PSMD12, PTDSS1, PTGER2,
PTGER4, PTGS2, PTH2R, PTP4A1, PTPN12, PTPN13, PTPRC, PTPRG, PTTG1IP, PWP1, PXDN, PXK, PXYLP1, PYGB, PYURF, QKI, QRICH2, QSER1, QTMAN, R3HDM2, RAB14, RAB27A, RAB31, RAB8A, RABAC1,
RABEPK, RABGAP1L, RAD18, RAD23B, RAD51C, RALGAPA2, RAMP1, RANBP9, RAP1A, RAPGEFL1, RAPSN, RASA1, RASA2, RASGEF1B, RASGRP1, RASL11A, RASSF1, RASSF2, RB1CC1, RBBP5, RBM18, RBM26, RBM39, RBM43, RBX1,
RCAN1, RCBTB2, RCC2, RCN2, RCN3, RER1, RERE, REV1, RFC3, RFT1, RFTN1, RFX2, RFX3, RFX8, RGL1, RGMA, RGPD3, RGS10, RGS2, RGS9, RHOB, RHOU, RIC1, RIC8A, RIMBP3,
RNF11, RNF122, RNF125, RNF130, RNF135, RNF141, RNF145, RNF170, RNF175, RNF24, RNF26, RNF31, RNFT2, RNPS1, RORA, RPIA, RPL10, RPL24, RPL36AL, RPLP1, RPP25, RPP30, RPRD1B, RPS10, RPS14,
RPS15A, RPS17, RPS21, RPS24, RPS6KA3, RPS6KC1, RPS6KL1, RPUSD2, RREB1, RRP9, RSRC1, RTF1, RTKN, RTN4IP1, RUNX1, RUNX2, RUNX3, RWDD2B, S100A6, S100P, S1PR1, SALL2, SAP18, SARAF, SAT1,
SATB1, SBF2, SCAF11, SCAF4, SCAMP4, SCAND1, SCFD2, SCMH1, SCML4, SCPEP1, SCRN1, SCUBE1, SDHB, SEC11A, SEC22A, SEC22B, SEC22C, SEH1L, SEL1L, SEL1L3, SEMA4F, SEMA7A, SENP2, SEPHS1, SEPSECS,
SERINC1, SERP1, SERPINB8, SERPINB9, SERPING1, SERPINH1, SERPINI1, SETMAR, SF3B1, SFMBT2, SFT2D1, SGIP1, SGK1, SGK3, SGMS1, SH2D4A, SH3BP1, SH3BP5L, SH3KBP1, SH3PXD2B, SH3TC2, SHD, SHF, SHH, SHISA5,
SHOX2, SIDT2, SIGLEC14, SIGMAR1, SIK2, SIPA1, SIPA1L3, SIRT5, SIRT7, SKA1, SKA3, SKIC3, SLA, SLAIN1, SLC14A1, SLC15A4, SLC16A14, SLC16A7, SLC17A5, SLC19A2, SLC1A3, SLC20A1, SLC22A15, SLC23A1, SLC25A23,
SLC25A35, SLC25A38, SLC25A45, SLC28A3, SLC29A3, SLC30A9, SLC35D1, SLC36A1, SLC38A12, SLC38A7, SLC39A10, SLC39A3, SLC41A2, SLC44A5, SLC48A1, SLC4A7, SLC7A11, SLC7A6, SLC7A8, SLC8A1, SLCO3A1, SLCO4A1, SLITRK6, SMAD3, SMAD7,
SMAP1, SMAP2, SMARCA5, SMARCAL1, SMARCD2, SMC4, SMCO4, SMG6, SMG7, SMPD2, SMPDL3A, SMURF1, SMURF2, SMYD3, SMYD4, SMYD5, SND1, SNRNP27, SNRPB2, SNX20, SNX3, SOCS1, SOCS3, SOCS5, SOCS7,
SOD1, SORCS1, SORD, SORL1, SOS2, SP100, SPATA17, SPATA6L, SPATA7, SPATS2L, SPEF2, SPG7, SPIN1, SPIRE1, SPN, SPNS3, SPON1, SPP1, SPPL3, SPRED2, SPRYD3, SPTBN1, SPTY2D1, SRGN, SRP72,
SRP9, SRPK1, SRPK2, SRRM1, SRSF10, SRSF4, SRSF6, SSH1, SSR1, SSTR2, ST18, ST3GAL2, ST6GALNAC3, ST8SIA4, STAB2, STAG1, STAM, STARD10, STARD13, STAT1, STAU2, STIM1, STK10, STK17B, STK35,
STK38L, STKLD1, STON2, STRADA, STRAP, STT3B, STX11, STX6, SUB1, SUCNR1, SULT1A1, SULT4A1, SUMF1, SUN1, SUPT3H, SURF6, SUSD1, SUZ12, SV2C, SWT1, SYNJ2, SYNPO2, SYPL1, SYTL3, TAB1,
TACC1, TACSTD2, TADA1, TADA2B, TADA3, TAF4B, TAF5L, TAF7, TAGAP, TANC1, TANC2, TAOK1, TASP1, TBC1D1, TBC1D10A, TBC1D22A, TBC1D32, TBCEL, TCEA2, TCF4, TCF7L2, TCIRG1, TCOF1, TCP11L2, TCTN2,
TCTN3, TEAD4, TEC, TECPR1, TECR, TERT, TES, TESC, TET1, TET2, TET3, TEX10, TEX14, TEX30, TFAP4, TFB1M, TFCP2, TFCP2L1, TFRC, TG, TGFA, TGFBR2, TGIF1, THADA, THBS2,
THEMIS, THNSL2, TIAM1, TIFA, TIGD6, TIGD7, TIMM44, TIMM8A, TIMP4, TIPRL, TJP2, TKTL1, TLE1, TLE3, TLE4, TLN2, TMCC3, TMED10, TMED4, TMED5, TMEM11, TMEM126B, TMEM127, TMEM131, TMEM143,
TMEM150C, TMEM154, TMEM163, TMEM17, TMEM178A, TMEM259, TMEM38B, TMEM67, TMF1, TMIGD3, TMOD3, TMPPE, TMSB4X, TMT1A, TMTC3, TNFRSF10A, TNFRSF11A, TNFRSF14, TNFSF10, TNIK, TNPO1, TNS3, TOM1L1, TOM1L2, TOMM20,
TOP1, TOP1MT, TOP2A, TOPBP1, TOR1A, TOR1B, TOX, TP53I11, TP53RK, TPCN2, TPK1, TPM1, TPMT, TPR, TPRA1, TPST2, TRAF1, TRAF3IP2, TRAK2, TRANK1, TRAP1, TRAPPC2L, TRAPPC6A, TRH, TRIB2,
TRIM2, TRIM24, TRIM25, TRIM33, TRIM68, TRIM69, TRIM71, TRIM8, TRIP11, TRIP4, TRMT1L, TRMU, TRPM6, TRPM7, TRPS1, TSC22D1, TSHZ1, TSPAN13, TSPAN14, TSPAN2, TSPAN33, TSPAN5, TSPAN7, TSPO, TSPYL2,
TSR1, TSSC4, TTBK2, TTC1, TTC23, TTC3, TTC33, TTC34, TTC7A, TTC7B, TTF1, TTI1, TTI2, TTLL1, TTLL11, TTLL9, TTPAL, TUBA1A, TUBB1, TUBE1, TUG1, TVP23A, TXLNB, TXLNG, TXNIP,
TXNL4A, TYRO3, UAP1L1, UBA3, UBALD2, UBAP1, UBAP1L, UBAP2L, UBASH3B, UBE2A, UBE2B, UBE2D1, UBE2D2, UBE2E1, UBE2E2, UBE2H, UBE2J1, UBE2K, UBE2N, UBE2V1, UBE2V2, UBE2Z, UBE3C, UBE3D, UBFD1,
UBL3, UBN2, UBP1, UBXN4, UBXN7, UBXN8, UCK1, UGT3A2, UMAD1, UMODL1, UNC119B, UNC13D, UQCRB, URAD, URB2, USB1, USP10, USP12, USP13, USP21, USP39, USP43, UTP14A, UTP3, UTP6,
UXS1, VANGL2, VASH2, VASP, VAV3, VCAN, VCL, VDAC1, VDAC2, VDAC3, VMAC, VMP1, VPREB1, VPS13D, VPS33A, VPS36, VPS37A, VPS45, VPS53, VPS54, VWA5A, VWF, WAC, WASF2, WBP11,
WDFY4, WDR26, WDR33, WDR37, WDR41, WDR5B, WDR6, WDR70, WDR90, WDR91, WDTC1, WFDC1, WIPI1, WIZ, WRNIP1, WSB2, WTAP, XAF1, XIAP, XKR3, XKR5, XPNPEP1, XPO6, XRCC2, XRN1,
XYLT1, YARS2, YDJC, YEATS2, YES1, YPEL4, YTHDF2, YWHAE, YWHAQ, YWHAZ, YY2, ZBED1, ZBED11, ZBED5, ZBTB24, ZBTB25, ZBTB33, ZBTB35, ZBTB37, ZBTB47, ZBTB7A, ZBTB7B, ZC3H12A, ZC3H12D, ZC3H18,
ZC3H4, ZCCHC12, ZCCHC7, ZDHHC14, ZDHHC23, ZDHHC5, ZDHHC8, ZFAND5, ZFAT, ZFP36L1, ZFP62, ZFYVE16, ZG16B, ZHX1, ZHX2, ZNF148, ZNF175, ZNF185, ZNF202, ZNF217, ZNF227, ZNF267, ZNF276, ZNF277, ZNF280B,
ZNF280C, ZNF292, ZNF32, ZNF326, ZNF337, ZNF341, ZNF358, ZNF394, ZNF407, ZNF408, ZNF436, ZNF507, ZNF517, ZNF518B, ZNF557, ZNF57, ZNF577, ZNF593, ZNF609, ZNF618, ZNF654, ZNF664, ZNF684, ZNF687, ZNF696,
ZNF697, ZNF70, ZNF717, ZNF740, ZNF77, ZNF782, ZNF79, ZNF791, ZNF792, ZNF800, ZNF830, ZNF839, ZNF843, ZNG1A, ZNG1E, ZSCAN2, ZXDB, ZYG11B, ZZEF1
